# endoderm formation

Organism: Xenopus laevis
Source: Gene Ontology annotations
Aspect: biological process
Evidence codes: IMP mutant phenotype; ISS sequence or structural similarity

The formation of the endoderm during gastrulation.

Genes annotated directly (4):
- tbx20.L (T-box 20 L homeolog): acts upstream of or within, IMP PMID:14550786
- lhx1.L (LIM homeobox 1 L homeolog): acts upstream of or within, ISS
- sox7.L (SRY-box 7 L homeolog): acts upstream of or within, IMP PMID:15680368
- eomes.L (eomesodermin L homeolog): acts upstream of or within, ISS

Further genes annotated to more specific terms (2):
- insm1.L (insulinoma associated 1 L homeolog)
- sox17a.L (SRY-box 17 alpha L homeolog)

Identifier: GO:0001706
Parent terms: is a formation of primary germ layer; part of endoderm development
Child terms with annotated genes: endodermal cell differentiation (2)
